Organism: Homo sapiens
Source: Enrichr library PheWeb 2019
Set type: genes mapped to variants associated with a trait
Resource: http://pheweb.sph.umich.edu/

Genes (26):
- AC004754.1
- ACTR3B (actin related protein 3B)
- AIRE (autoimmune regulator)
- ANTXRL (ANTXR like)
- B3GALT1 (beta-1,3-galactosyltransferase 1)
- BANK1 (B cell scaffold protein with ankyrin repeats 1)
- CADM1 (cell adhesion molecule 1)
- CCKAR (cholecystokinin A receptor)
- CNTN5 (contactin 5)
- CPS1 (carbamoyl-phosphate synthase 1)
- FAM234A (family with sequence similarity 234 member A)
- IQSEC1 (IQ motif and Sec7 domain ArfGEF 1)
- KCNK2 (potassium two pore domain channel subfamily K member 2)
- KLHDC3 (kelch domain containing 3)
- MCTP1 (multiple C2 and transmembrane domain containing 1)
- MOK (MOK protein kinase)
- NR3C2 (nuclear receptor subfamily 3 group C member 2)
- PEX6 (peroxisomal biogenesis factor 6)
- PPP2R5D (protein phosphatase 2 regulatory subunit B'delta)
- PTPRD (protein tyrosine phosphatase receptor type D)
- RBFOX1 (RNA binding fox-1 homolog 1)
- SLC39A10 (solute carrier family 39 member 10)
- SOX9 (SRY-box transcription factor 9)
- TCP10L3 (t-complex 10 like 3 (pseudogene))
- TMEM132D (transmembrane protein 132D)
- ZNF727 (zinc finger protein 727)

Gene list: Diverticulosis
